Organism: Homo sapiens
Source: miEAA, miRWalk GO mature

microRNAs (39):
hsa-miR-671-5p, hsa-miR-193b-3p, hsa-miR-147b-3p, hsa-miR-940, hsa-miR-1226-3p, hsa-miR-455-3p, hsa-miR-30a-5p, hsa-let-7b-5p, hsa-miR-10a-5p, hsa-miR-125a-5p, hsa-miR-145-5p, hsa-miR-1-3p, hsa-miR-17-3p, hsa-miR-128-3p, hsa-miR-744-5p, hsa-miR-1296-5p, hsa-miR-505-5p, hsa-miR-100-5p, hsa-miR-125b-2-3p, hsa-miR-18a-3p, hsa-miR-92a-3p, hsa-miR-99a-5p, hsa-let-7e-5p, hsa-miR-26b-5p, hsa-miR-484,
hsa-miR-27b-3p, hsa-miR-186-5p, hsa-miR-132-3p, hsa-miR-328-3p, hsa-miR-590-3p, hsa-miR-7-5p, hsa-miR-320a-3p, hsa-miR-769-3p, hsa-miR-16-5p, hsa-miR-19b-3p, hsa-miR-221-3p, hsa-let-7a-5p, hsa-miR-615-3p, hsa-miR-324-5p

microRNA set: GO0006120 mitochondrial electron transport nadh to ubiquinone
